Organism: Homo sapiens
Source: miEAA, GO Annotations indirect mature

microRNAs (194):
hsa-miR-142-5p, hsa-miR-658, hsa-miR-1283, hsa-miR-4330, hsa-miR-484, hsa-miR-4533, hsa-miR-612, hsa-miR-4429, hsa-miR-6856-5p, hsa-miR-4651, hsa-miR-6814-5p, hsa-miR-101-3p, hsa-miR-627-3p, hsa-miR-23a-3p, hsa-miR-6758-5p, hsa-miR-616-5p, hsa-miR-6812-5p, hsa-miR-367-3p, hsa-miR-7853-5p, hsa-miR-661, hsa-miR-608, hsa-miR-6854-5p, hsa-miR-16-5p, hsa-miR-500a-3p, hsa-miR-3650,
hsa-miR-8485, hsa-miR-6737-5p, hsa-miR-508-5p, hsa-miR-4286, hsa-miR-3671, hsa-miR-363-3p, hsa-miR-1180-5p, hsa-miR-1281, hsa-miR-6859-5p, hsa-miR-1224-3p, hsa-miR-7973, hsa-miR-7846-3p, hsa-miR-1252-5p, hsa-miR-6809-3p, hsa-miR-1910-5p, hsa-miR-455-3p, hsa-miR-1976, hsa-miR-31-5p, hsa-miR-1185-5p, hsa-miR-6499-3p, hsa-miR-7977, hsa-miR-4753-3p, hsa-miR-6736-3p, hsa-miR-6833-3p, hsa-miR-196a-5p,
hsa-miR-373-5p, hsa-miR-320d, hsa-miR-92b-3p, hsa-miR-766-3p, hsa-miR-4731-5p, hsa-miR-320c, hsa-miR-3125, hsa-miR-182-3p, hsa-miR-1247-3p, hsa-miR-93-3p, hsa-miR-1-3p, hsa-miR-1224-5p, hsa-miR-150-5p, hsa-miR-876-5p, hsa-miR-204-5p, hsa-miR-5688, hsa-miR-3908, hsa-miR-320a-3p, hsa-miR-105-5p, hsa-miR-4496, hsa-miR-371a-5p, hsa-miR-125b-5p, hsa-miR-1288-5p, hsa-miR-6516-5p, hsa-miR-615-3p,
hsa-miR-6826-5p, hsa-miR-3605-5p, hsa-miR-5590-3p, hsa-miR-6876-5p, hsa-miR-6818-3p, hsa-miR-7-5p, hsa-miR-372-5p, hsa-miR-5000-3p, hsa-miR-152-5p, hsa-miR-6819-5p, hsa-miR-6768-5p, hsa-miR-6860, hsa-miR-3679-5p, hsa-miR-6715a-3p, hsa-miR-3651, hsa-let-7d-5p, hsa-miR-597-3p, hsa-miR-4264, hsa-miR-143-5p, hsa-miR-6720-5p, hsa-miR-320b, hsa-miR-23b-3p, hsa-miR-6840-3p, hsa-miR-5697, hsa-miR-5571-5p,
hsa-miR-6858-5p, hsa-miR-2115-5p, hsa-miR-7-1-3p, hsa-miR-219a-5p, hsa-miR-607, hsa-miR-192-5p, hsa-miR-3159, hsa-miR-7-2-3p, hsa-miR-340-5p, hsa-miR-6747-3p, hsa-miR-5586-3p, hsa-miR-4689, hsa-miR-215-5p, hsa-miR-4755-5p, hsa-miR-24-3p, hsa-miR-939-3p, hsa-miR-5571-3p, hsa-miR-25-3p, hsa-miR-623, hsa-miR-32-5p, hsa-miR-92a-3p, hsa-miR-4758-3p, hsa-miR-7155-5p, hsa-miR-1207-3p, hsa-miR-4261,
hsa-miR-3934-5p, hsa-miR-3674, hsa-miR-4780, hsa-miR-1285-3p, hsa-miR-4476, hsa-miR-29a-5p, hsa-miR-4505, hsa-miR-3916, hsa-miR-26b-5p, hsa-miR-6090, hsa-miR-211-5p, hsa-miR-5787, hsa-miR-3174, hsa-miR-125a-3p, hsa-miR-6086, hsa-miR-767-5p, hsa-miR-9-3p, hsa-miR-6512-3p, hsa-miR-224-3p, hsa-miR-6776-5p, hsa-miR-4782-3p, hsa-miR-124-3p, hsa-miR-6780b-3p, hsa-miR-6766-3p, hsa-miR-4747-5p,
hsa-miR-23c, hsa-miR-103a-3p, hsa-miR-4664-5p, hsa-miR-5196-5p, hsa-miR-6778-3p, hsa-miR-6747-5p, hsa-miR-6849-3p, hsa-miR-764, hsa-miR-342-5p, hsa-miR-4289, hsa-miR-218-2-3p, hsa-miR-15b-5p, hsa-miR-5100, hsa-miR-155-5p, hsa-miR-7114-3p, hsa-miR-15b-3p, hsa-miR-3167, hsa-miR-5189-5p, hsa-miR-562, hsa-miR-4722-3p, hsa-miR-888-5p, hsa-miR-6715b-3p, hsa-miR-495-3p, hsa-miR-34b-3p, hsa-miR-130a-5p,
hsa-miR-5006-3p, hsa-miR-6727-3p, hsa-miR-3120-5p, hsa-miR-3187-5p, hsa-miR-4279, hsa-miR-219a-1-3p, hsa-miR-5186, hsa-miR-6888-3p, hsa-miR-571, hsa-miR-3145-3p, hsa-miR-4768-5p, hsa-miR-377-5p, hsa-miR-3915, hsa-miR-651-3p, hsa-miR-371b-5p, hsa-miR-522-3p, hsa-miR-4436a, hsa-miR-4446-5p, hsa-miR-498-5p

microRNA set: nuclear membrane organization (GO:0071763)
